Gene set: T Helper17 (Th17) cell:Umbilical Cord Blood
Species: Homo sapiens
Database: Enrichr library CellMarker Augmented 2021
Set type: marker genes of a cell type
Resource: http://biocc.hrbmu.edu.cn/CellMarker/

Genes (100):
- TRAV21 (T cell receptor alpha variable 21)
- NKG7 (natural killer cell granule protein 7)
- CD40LG (CD40 ligand)
- TRAF3IP3 (TRAF3 interacting protein 3)
- PRF1 (perforin 1)
- CD3G (CD3 gamma subunit of T-cell receptor complex)
- GPR171 (G protein-coupled receptor 171)
- TNFSF8 (TNF superfamily member 8)
- GRAP2 (GRB2 related adaptor protein 2)
- IL18RAP (interleukin 18 receptor accessory protein)
- CD3D (CD3 delta subunit of T-cell receptor complex)
- SIRPG (signal regulatory protein gamma)
- TAGAP (T cell activation RhoGTPase activating protein)
- SELL (selectin L)
- ZNF831 (zinc finger protein 831)
- GIMAP4 (GTPase, IMAP family member 4)
- TBX21 (T-box transcription factor 21)
- ZNF683 (zinc finger protein 683)
- CD3E (CD3 epsilon subunit of T-cell receptor complex)
- TRAT1 (T cell receptor associated transmembrane adaptor 1)
- TRAV12-1 (T cell receptor alpha variable 12-1)
- P2RY10 (P2Y receptor family member 10)
- TIGIT (T cell immunoreceptor with Ig and ITIM domains)
- BIN2 (bridging integrator 2)
- CD5 (CD5 molecule)
- KLRB1 (killer cell lectin like receptor B1)
- TRAV13-1 (T cell receptor alpha variable 13-1)
- CTSW (cathepsin W)
- GNLY (granulysin)
- NCR3 (natural cytotoxicity triggering receptor 3)
- PTGDR (prostaglandin D2 receptor)
- PYHIN1 (pyrin and HIN domain family member 1)
- TRAV8-2 (T cell receptor alpha variable 8-2)
- TRBV6-5 (T cell receptor beta variable 6-5)
- TRAV8-6 (T cell receptor alpha variable 8-6)
- TRBV19 (T cell receptor beta variable 19)
- LTB (lymphotoxin beta)
- TRAV17 (T cell receptor alpha variable 17)
- CD8A (CD8 subunit alpha)
- TRAV14DV4 (T cell receptor alpha variable 14/delta variable 4)
- TRBV3-1 (T cell receptor beta variable 3-1)
- TRBV29-1 (T cell receptor beta variable 29-1)
- CST7 (cystatin F)
- TRBV27 (T cell receptor beta variable 27)
- TRBV7-2 (T cell receptor beta variable 7-2)
- LCK (LCK proto-oncogene, Src family tyrosine kinase)
- CD96 (CD96 molecule)
- IL2RB (interleukin 2 receptor subunit beta)
- TRBC1 (T cell receptor beta constant 1)
- GZMA (granzyme A)
- FCRL6 (Fc receptor like 6)
- FASLG (Fas ligand)
- ITK (IL2 inducible T cell kinase)
- KLRK1 (killer cell lectin like receptor K1)
- TRAC (T cell receptor alpha constant)
- TRBC2 (T cell receptor beta constant 2)
- TRBV5-4 (T cell receptor beta variable 5-4)
- TRBV7-9 (T cell receptor beta variable 7-9)
- CD48 (CD48 molecule)
- GIMAP7 (GTPase, IMAP family member 7)
- UBASH3A (ubiquitin associated and SH3 domain containing A)
- GZMK (granzyme K)
- TRGV10 (T cell receptor gamma variable 10 (non-functional))
- GZMB (granzyme B)
- TRAV9-2 (T cell receptor alpha variable 9-2)
- CD52 (CD52 molecule)
- CD28 (CD28 molecule)
- TRDC (T cell receptor delta constant)
- SH2D1A (SH2 domain containing 1A)
- THEMIS (thymocyte selection associated)
- TRBV5-1 (T cell receptor beta variable 5-1)
- CD244 (CD244 molecule)
- TRAV12-2 (T cell receptor alpha variable 12-2)
- TRAV19 (T cell receptor alpha variable 19)
- CD6 (CD6 molecule)
- XCL2 (X-C motif chemokine ligand 2)
- TRGC2 (T cell receptor gamma constant 2)
- TRBV2 (T cell receptor beta variable 2)
- TRDV1 (T cell receptor delta variable 1)
- TRAV4 (T cell receptor alpha variable 4)
- GPR174 (G protein-coupled receptor 174)
- ICOS (inducible T cell costimulator)
- KLRF1 (killer cell lectin like receptor F1)
- FCRL3 (Fc receptor like 3)
- CTLA4 (cytotoxic T-lymphocyte associated protein 4)
- KLRC4-KLRK1 (KLRC4-KLRK1 readthrough)
- JAML (junction adhesion molecule like)
- ZAP70 (zeta chain of T cell receptor associated protein kinase 70)
- GBP5 (guanylate binding protein 5)
- TRAV12-3 (T cell receptor alpha variable 12-3)
- SLAMF6 (SLAM family member 6)
- TRBV20-1 (T cell receptor beta variable 20-1)
- CD2 (CD2 molecule)
- GZMM (granzyme M)
- GIMAP5 (GTPase, IMAP family member 5)
- CD8B (CD8 subunit beta)
- CD247 (CD247 molecule)
- GZMH (granzyme H)
- SCML4 (Scm polycomb group protein like 4)
- PTPRC (protein tyrosine phosphatase receptor type C)
